# Amyloid neuropathy

Organism: Homo sapiens
Source: Enrichr library Rare Diseases GeneRIF Gene Lists
Set type: genes associated with a disease
Resource: https://www.ncbi.nlm.nih.gov/gene/about-generif

Genes (41):
- AGER (advanced glycosylation end-product specific receptor)
- APCS (amyloid P component, serum)
- APOA1 (apolipoprotein A1)
- APOE (apolipoprotein E)
- APP (amyloid beta precursor protein)
- AR (androgen receptor)
- B2M (beta-2-microglobulin)
- C1QA (complement C1q A chain)
- C1QB (complement C1q B chain)
- C1QC (complement C1q C chain)
- CLU (clusterin)
- CNTF (ciliary neurotrophic factor)
- COMT (catechol-O-methyltransferase)
- CRYAB (crystallin alpha B)
- CST3 (cystatin C)
- ELANE (elastase, neutrophil expressed)
- EPO (erythropoietin)
- FGB (fibrinogen beta chain)
- FURIN (furin, paired basic amino acid cleaving enzyme)
- GSN (gelsolin)
- HSPA5 (heat shock protein family A (Hsp70) member 5)
- HSPB8 (heat shock protein family B (small) member 8)
- ITM2B (integral membrane protein 2B)
- KCNB1 (potassium voltage-gated channel subfamily B member 1)
- KLK6 (kallikrein related peptidase 6)
- MAG (myelin associated glycoprotein)
- MAPK3 (mitogen-activated protein kinase 3)
- MME (membrane metalloendopeptidase)
- MMP14 (matrix metallopeptidase 14)
- PARK7 (Parkinsonism associated deglycase)
- PCDH10 (protocadherin 10)
- PRNP (prion protein (Kanno blood group))
- PTX3 (pentraxin 3)
- RBP4 (retinol binding protein 4)
- SLC6A4 (solute carrier family 6 member 4)
- SNCA (synuclein alpha)
- TLR4 (toll like receptor 4)
- TTR (transthyretin)
- UCHL1 (ubiquitin C-terminal hydrolase L1)
- VEGFA (vascular endothelial growth factor A)
- VIP (vasoactive intestinal peptide)
